# BRAIN DISEASE

Organism: Homo sapiens
Source: Enrichr library Jensen DISEASES Experimental 2025
Set type: genes associated with a disease
Resource: http://diseases.jensenlab.org/

Genes (679):
ABCB8 ABCC9 ABCG5 ABCG8 ACAD10 ACSM4 ADIPOR1 ADORA1 ADPGK AGAP3 AGAP5 AKAP6 AKT3 ALDH2 AMFR ANK2 ANKRD44 ANXA4 AOC1 AOPEP APOC1 APOC2 APOC4 APOE ARCN1
ARFRP1 ARHGAP32 ARHGEF16 ARMS2 ARNT2 ARPC5L ARSJ AS3MT ASB3 ASIC3 ASPRV1 ASS1 ATAD2B ATG4B ATG9B ATIC ATP1B2 ATP2B1 ATP6V1F ATP8B2 ATXN2 BBIP1 BBS4 BCAM BCAR1
BET1L BFSP1 BGLAP BLM BNIP1 BOLL BORCS7 BPI BRAP C12orf71 C17orf107 C19orf38 C22orf42 C2orf80 CACHD1 CACNB2 CALU CAMK2D CAMSAP2 CAMTA2 CARF CARM1 CAV1 CAV2 CBX1
CCDC136 CCDC141 CCDC171 CCDC71L CCND2 CCT3 CD163 CD163L1 CD68 CDC123 CDC5L CDK15 CDK5 CDK5RAP3 CDKAL1 CDKN1A CDKN1C CDKN2A CDKN2B CDKN2C CELF1 CENPA CFDP1 CH25H CHRM3
CHRNA1 CHRNA3 CHRNA5 CHRNB1 CHRNE CHST6 CIB4 CKS1B CLEC4C CLIC6 CLK2 CLPTM1 CLPTM1L CMAS CNEP1R1 CNNM2 COL4A1 COL4A2 COPS5 COPZ2 CPNE5 CRAMP1 CRYGA CRYGB CRYGC
CRYGD CTNNA3 CTPS1 CTRB1 CTRB2 CUL4A CYB5R1 CYP20A1 CYP4V2 CYTL1 D2HGDH DAB1 DCAF12L2 DEFA1 DEFA4 DEFA6 DEFB1 DEMA1 DENND3 DHTKD1 DHX15 DMBT1 DMRTA1 DNAH2 DNM2
DPM3 DRAM1 DSCAM DTYMK DUSP18 DUT DYNC2LI1 DYNLRB2 DYRK1A EDNRA EFNB3 EGFR EIF4A1 ENO3 EPB41L3 EPS15 ESR2 ETFA EXOC6 EXT1 F11 FAF1 FAM117B FAM13B FAM20C
FASTK FBN1 FDPS FERD3L FES FGA FGB FGD5 FGD6 FGF11 FGF23 FGG FHIT FHL5 FILIP1 FKBP7 FLAD1 FLI1 FLNC FLT1 FMO1 FMO4 FN1 FOXF2 FOXQ1
FUBP3 FURIN FXR2 FZD7 GABRA2 GABRG1 GAL3ST1 GAL3ST2 GALNT4 GFER GJA5 GJA8 GLMP GLS GLTPD2 GMCL1 GMEB2 GMPS GNAO1 GOLGA1 GORAB GOSR2 GP1BA GPR25 GRM3
GRM8 GRTP1 GSDMC HACE1 HCN3 HCN4 HDAC9 HDDC3 HEATR3 HELZ2 HHEX HMCN2 HS3ST6 HTR3A HTRA1 HYKK ICA1L IDH1 IFIT2 IFIT3 IFITM1 IFITM2 IFITM3 IFITM5 IFNA1
IFNA13 IFNA2 IFNA5 IFNA6 IFNA8 IFT140 IFT46 IGF1R IGF2BP2 IL6R INA INAVA ING5 IREB2 IRF1 ISL2 JAK1 JCAD JPH3 JPT2 KANK2 KAZN KCNH2 KCNJ1 KCNJ5
KCNJ6 KCNJ8 KCNK3 KCNN2 KCNN3 KCNQ1 KCP KIAA1614 KIAA1755 KIAA2012 KIF11 KL KLHL29 KLHL9 KLKB1 KMT2A KPTN KRTAP10-1 KRTAP10-2 KRTAP11-1 KRTAP21-1 KRTAP21-2 KRTAP21-3 KRTAP7-1 KRTAP8-1
KRTCAP2 LAMP1 LDLR LIME1 LINGO1 LINGO2 LIPA LMF1 LMNA LPA LRAT LRIG1 LRMDA LRP1 LRPPRC LRRC3 LRRC37A2 LRRN2 LRRTM3 MADD MAML2 MAN2A2 MAPK8IP3 MAPKAPK5 MARS2
MCMDC2 MDM4 MED22 MED30 MEIOB MEIS3 MINK1 MISO1 MMP1 MMP10 MMP12 MMP13 MMP20 MMP27 MMP3 MMP8 MPDU1 MR1 MSRB1 MTAP MTMR2 MTMR3 MTMR7 MTX1 MUC1
MXD1 MYBPC3 MYEOV MYO1A MYOC MYOCOS MYOG MYOZ1 NAB1 NAB2 NANOG NANOGNB NAPA NAT2 NBEAL1 NCOR2 NDUFA10 NDUFA12 NDUFB10 NECTIN2 NEMP1 NEMP2 NEO1 NEU4 NEURL1
NFE2L1 NINJ2 NKX2-5 NLGN2 NLRP6 NME5 NNMT NOC3L NOS3 NOXO1 NPAS2 NPAS3 NPW NR2C1 NR2C2 NR6A1 NSUN6 NT5C2 NTHL1 NUDT5 NXPH4 NYAP2 OBP2B OLFML2A OPN1SW
OSBPL9 P4HA2 PAN3 PAQR6 PARN PBXIP1 PCDH7 PCID2 PCSK2 PDCD1 PDCD4 PDE3A PDLIM4 PES1 PFN1 PGGHG PHF20 PHLDB1 PHTF2 PIK3C2B PIK3CG PIKFYVE PITPNA PITX2 PJVK
PKD2L2 PKLR PLCE1 PLCH1 PLCL1 PLD2 PLEKHA1 PLEKHA3 PLEKHH2 PLG PLRG1 PMF1 PMVK PNPO POC1B POLR2A PPARGC1A PPFIA4 PPP1R42 PRC1 PRDM16 PRDM2 PRKRA PRND PRNP
PRPF8 PRR15L PRRC2C PRRX1 PSD3 PSMA4 PSMB6 PSMC3 PSMD13 PTCH1 PTK2 PTPRG PTPRK PYGO2 QTRT1 RAB44 RAPSN RASSF2 RAVER2 RBM20 RBM39 RCCD1 REC114 RELB RFLNA
RFPL2 RFTN2 RIC8A RILP RIN2 RNF144A RNF151 RNF167 RP1 RPEL1 RPL35 RPL3L RPL7A RPRD1B RPRML RPS2 RSBN1L RTEL1 RTP5 RUNX1 RUSC1 SAMD12 SAT2 SBF2 SCAMP3
SCARF1 SCGB1C1 SCMH1 SCN1A SCN9A SEC14L3 SEC14L4 SEC14L6 SEC24C SEC61A2 SEC61G SEMA4A SENP3 SERPINA1 SERPINA10 SERPINA11 SERPINA6 SERPINA9 SF3B1 SGK3 SH2B3 SH3PXD2A SHBG SHC1 SHE
SHMT2 SIRT3 SKAP1 SLC22A3 SLC22A4 SLC22A5 SLC24A3 SLC25A11 SLC25A26 SLC25A44 SLC2A14 SLC2A3 SLC2A4RG SLC33A1 SLC35E4 SLC35F6 SLC35G6 SLC39A12 SLC39A13 SLC43A2 SLC47A1 SLC4A2 SLC50A1 SLC5A4 SLC67A1
SLC6A18 SLC6A19 SLC8A2 SLCO1A2 SLCO1B1 SLFNL1 SLK SMARCA4 SMG5 SNCAIP SNRNP27 SNX11 SOX15 SOX17 SOX8 SP2 SP6 SPAG7 SPC24 SPCS3 SPEM1 SPEM2 SPEM3 SPI1 SRSF3
STARD13 STAT6 STC2 STK32B STK38L STKLD1 STMN3 STMND1 STN1 STX6 SUPT3H SURF1 SURF2 SURF4 SURF6 SUSD1 SVIL SWAP70 SYNE2 SYNGR3 SYNPO2L TBC1D32 TBL3 TBX5 TCF24
TCF7L2 TCN2 TDRD10 TDRD7 TENT4B TERT TGM2 THBS3 THEMIS TIGAR TLCD2 TM4SF5 TMED1 TMEM102 TMEM170A TMEM183A TMEM25 TMEM266 TMEM60 TMEM79 TMOD1 TMUB1 TNFRSF6B TNFSF12 TNFSF13
TNKS TOMM40 TP53 TP53AIP1 TRA2B TREH TRIM36 TRIM46 TRPM2 TSC2 TSHB TSPAN2 TSPEAR TSTD2 TTC21B TTC36 TTN TWIST1 UFL1 ULK4 UNC45A USP34 USP54 VAMP4 VEZT
VHLL VMO1 VPS37A VRK2 VTI1A WASHC3 WDR12 WDR38 WDR81 WIPF1 WNK1 WNT8A WNT9B WRAP53 XKR5 XPR1 ZBTB14 ZBTB16 ZBTB4 ZBTB46 ZCCHC14 ZEB2 ZFHX3 ZGPAT ZNF474
ZNF541 ZNF598 ZNF746 ZNF777
